GOBP_REGULATION_OF_GLUCAGON_SECRETION
Mus musculus, MSigDB 2026.2.Mm, GO biological process

regulation of glucagon secretion

Exact source: GO:0070092

Members (12):
Irs1, Il6, Aimp1, Nucb2, Kcnk16, Crh, Srrm3, Pask, Ffar4, Cartpt, Syt7, Lep
